ZNF513 (zinc finger protein 513)
Homo sapiens, ChEA3 tissue library, colon

Content: genes co-expressed with the factor in samples of this tissue

Co-expressed genes (300):
SELENOO, RHOT2, DMAP1, MICAL1, SIRT6, ARRDC1, VPS28, WASH6P, ULK3, BAIAP2L2, CPT1B, FO538757.1, WASH2P, ANO9, PRR14, RASSF7, MAP3K11, FAM156B, TAFAZZIN, ATG4B, RP13-104F24.3, WASHC1, CLASRP, PNPLA2, TMEM259,
IRF3, FAM193B, YJU2B, HPS1, MIGA2, TP53I3, HDHD3, TMEM94, CLK2, DGKQ, GGA1, INTS11, FASTK, MAN2C1, LTK, ZACN, WASH7P, ARFGAP1, AKAP17A, CDK5RAP3, ATG4D, PGAP6, ALS2CL, MPND, MBD6,
LZTR1, PMM1, SHARPIN, ACADVL, CDK11A, RUSF1, ARHGEF2, ARHGAP27, RAB4B, CRIPAK, INO80E, TLE5, RNPEPL1, PPP1R12C, TSC2, PILRB, CHKB-CPT1B, TMEM44, VPS16, PTOV1, RAB40C, GBA2, CHKB, SLC33A2, RXRB,
RFNG, EDF1, GAK, TMEM89, ENGASE, TRAF4, CAMSAP3, ZFYVE27, PHKG2, NT5C, POFUT2, PPIL2, VPS9D1, CXXC1, SDF4, GGT7, HACL2, LENG9, STX4, D2HGDH, RAPGEFL1, LLGL2, PLA2G4B, CDK11B, FBXW5,
ESRRA, MINK1, PLXNB1, REXO1, TBC1D10B, FBRS, PPP6R2, SLC66A2, MAP2K2, NADSYN1, CTDSP1, SNRNP70, OTUD5, FCSK, CSNK1D, NAXD, STK25, IGSF9, PFKL, GSDMD, PIP4P1, AK1, NOXA1, UCKL1, NHERF4,
SMPD2, ZFTRAF1, SHROOM1, PNKP, HDAC10, PNPLA6, ARRDC2, C1orf159, ARF5, SLC8B1, RBM10, FHIP2B, ARHGEF16, CORO1B, GUSB, CCHCR1, DCST2, BICDL2, IHH, STAP2, PHETA1, TAF1C, ACAP3, ANAPC2, KIFC2,
PGAP3, FLOT1, MAST2, SLC25A28, UPK3BL1, AMN, VIPR1, SAT2, UBXN6, EPS8L2, ANXA11, MIB2, DGAT1, NAPRT, HEXD, CAMTA2, SLC38A10, AP1G2, RP11-231C14.4, RNF31, SLC66A1, EGLN2, NSUN5P2, STX10, LAMTOR4,
CCNL2, FZR1, OSBPL7, TLE2, ZMIZ2, ZDHHC7, TESK1, HIP1R, GSTK1, ZBTB22, NR2F6, HOOK2, TMEM219, SPRN, GIPC1, DCTN2, CIRBP, CHAD, GTPBP2, TBC1D3L, STK11, PHYKPL, SPIRE2, TRPM4, VSIG2,
EXOC3L4, EME2, AP5Z1, MMP15, SH2B1, URGCP, ZNF76, RPS6KA1, SLC67A1, ROGDI, DNPEP, TNK1, PTPN18, ACADS, MGAT4B, GPT, SH3GLB2, PCED1A, ZNF524, ECHDC2, HMG20B, COQ4, RP11-2C24.9, GTPBP6, NAGPA,
VAMP2, BEST4, KIAA2013, PITPNM1, HIGD2A, ENPP7P11, ZNF444, CAPN8, RFX1, TPRG1L, B4GALNT3, MIDN, EPS8L3, SSU72, PRKCD, FGFR3, RFLNA, EDC4, GNB2, EPHA10, PIGQ, GPAA1, ZNF219, CARD10, DDAH2,
ARFGAP2, ATP13A1, CHMP1A, SSBP3, TPCN1, ATP2A3, PGLS, RING1, TTC31, MT-ND1, ALKBH7, C19orf18, CC2D1B, INF2, SKIC2, TTLL3, ACAA1, TYK2, SLC9A8, FAM50A, LMF2, PNKD, ZFYVE28, SACK1E, CAPN1,
ZBTB48, TPRN, EEIG1, AL513523.1, AL513523.2, DXO, CC2D1A, BTBD2, MXD4, ITPKA, PLCD1, EML3, SLC6A7, CRTC2, HYI, COMTD1, FAAP100, TEX264, TOM1, TST, AP003419.11, ABHD12, ERN2, TCF25, CRACR2B
